# host-mediated suppression of viral transcription

Organism: Drosophila melanogaster
Source: Gene Ontology annotations
Aspect: biological process
Evidence codes: IMP mutant phenotype

A process in which a host organism interferes with, inhibits or disrupts viral transcription.

Genes annotated directly (1):
- Nup98-96 (Nucleoporin 98-96kD): involved in, IMP PMID:25197089

Identifier: GO:0043922
Synonyms: negative regulation by host of viral transcription; negative regulation of viral transcription by host
Parent terms: is a host-mediated perturbation of viral transcription; is a host-mediated suppression of viral proces
